Organism: Rattus norvegicus
Source: miEAA, GO Annotations indirect mature

microRNAs (1):
- rno-miR-1-3p

microRNA set: endothelium development (GO:0003158)
